Organism: Caenorhabditis elegans
Source: Gene Ontology annotations
Aspect: molecular function
Evidence codes: IBA biological aspect of ancestor

Genes annotated directly (1):
- agxt-1 (Alanine--glyoxylate aminotransferase): enables, IBA

GO term: L-serine:pyruvate transaminase activity
Catalysis of the reaction: L-serine + pyruvate = 3-hydroxypyruvate + L-alanine.
Identifier: GO:0004760
Synonyms: L-serine-pyruvate transaminase activity; serine-pyruvate aminotransferase activity
Parent terms: is a L-alanine:oxo-acid transaminase activity
